Organism: Macaca mulatta
Source: Gene Ontology annotations
Aspect: biological process
Evidence codes: IBA biological aspect of ancestor; IEA electronic annotation

Genes annotated directly (1):
- OGT: involved in, IEA; IBA

Genes annotated directly: involved in, IEA (16):
XXYLT1 EOGT FUT9 TET2 MGAT5B POMT2 POMK PGM3 C1GALT1C1 POMGNT2 FKTN C1GALT1C1L POMGNT1 A0A5F7ZJX0 TET3 POMT1

Genes annotated directly: involved in, IBA; IEA (5):
B3GALNT2, ST6GALNAC2, GALNT2, GALNT3, GALNT10

Genes annotated directly: involved in, IBA (14):
GALNT15, GALNT14, POGLUT1, GALNT16, GALNTL6, GALNT6, GALNT9, NDUFA9, GALNT5, GALNT12, GALNT18, GALNT17, GALNT11, GALNT7

Further genes annotated to more specific terms (74):
- GCNT1 (glucosaminyl (N-acetyl) transferase 1)
- PLOD3 (procollagen-lysine,2-oxoglutarate 5-dioxygenase 3)
- TMTC3 (transmembrane O-mannosyltransferase targeting cadherins 3)
- EXTL1 (exostosin like glycosyltransferase 1)
- UST (uronyl 2-sulfotransferase)
- TMTC1 (transmembrane O-mannosyltransferase targeting cadherins 1)
- A0A5F7ZUL7
- HS3ST5 (heparan sulfate-glucosamine 3-sulfotransferase 5)
- HS3ST6 (heparan sulfate-glucosamine 3-sulfotransferase 6)
- RXYLT1 (ribitol xylosyltransferase 1)
- COLGALT1 (collagen beta(1-O)galactosyltransferase 1)
- EXPH5 (exophilin 5)
- GALNT1 (polypeptide N-acetylgalactosaminyltransferase 1)
- GLCE (glucuronic acid epimerase)
- DSE (dermatan sulfate epimerase)
- HS3ST4 (heparan sulfate-glucosamine 3-sulfotransferase 4)
- CHST11 (carbohydrate sulfotransferase 11)
- B3GLCT (beta 3-glucosyltransferase)
- GALNT13 (polypeptide N-acetylgalactosaminyltransferase 13)
- FKRP (fukutin related protein)
- CHST7 (carbohydrate sulfotransferase 7)
- FUT1 (fucosyltransferase 1)
- POFUT1 (protein O-fucosyltransferase 1)
- HS3ST2 (heparan sulfate-glucosamine 3-sulfotransferase 2)
- CSGALNACT1 (chondroitin sulfate N-acetylgalactosaminyltransferase 1)
- SLC10A7 (solute carrier family 10 member 7)
- EXT2 (exostosin glycosyltransferase 2)
- HS3ST3A1 (heparan sulfate-glucosamine 3-sulfotransferase 3A1)
- HS3ST1 (heparan sulfate-glucosamine 3-sulfotransferase 1)
- CHSY3 (chondroitin sulfate synthase 3)
- EXT1 (exostosin glycosyltransferase 1)
- UGDH (UDP-glucose 6-dehydrogenase)
- GXYLT1 (glucoside xylosyltransferase 1)
- ANGPT1 (angiopoietin 1)
- POGLUT2 (protein O-glucosyltransferase 2)
- CHPF2 (chondroitin polymerizing factor 2)
- GXYLT2 (glucoside xylosyltransferase 2)
- NDST4 (N-deacetylase and N-sulfotransferase 4)
- NDST2 (N-deacetylase and N-sulfotransferase 2)
- TMTC2 (transmembrane O-mannosyltransferase targeting cadherins 2)
- B3GAT3 (beta-1,3-glucuronyltransferase 3)
- SLC35B2 (solute carrier family 35 member B2)
- CHPF (chondroitin polymerizing factor)
- CHSY1 (chondroitin sulfate synthase 1)
- CHST12 (carbohydrate sulfotransferase 12)
- B3GALT6 (beta-1,3-galactosyltransferase 6)
- GALNT4 (polypeptide N-acetylgalactosaminyltransferase 4)
- CSGALNACT2 (chondroitin sulfate N-acetylgalactosaminyltransferase 2)
- HS6ST3 (heparan sulfate 6-O-sulfotransferase 3)
- LOC114673061
- NDST3 (N-deacetylase and N-sulfotransferase 3)
- LOC722582
- PXYLP1 (2-phosphoxylose phosphatase 1)
- NDST1 (N-deacetylase and N-sulfotransferase 1)
- CHST13 (carbohydrate sulfotransferase 13)
- EXTL3 (exostosin like glycosyltransferase 3)
- CRPPA (CDP-L-ribitol pyrophosphorylase A)
- HS2ST1 (heparan sulfate 2-O-sulfotransferase 1)
- LARGE1 (LARGE xylosyl- and glucuronyltransferase 1)
- XYLT2 (xylosyltransferase 2)
- FUT8 (fucosyltransferase 8)
- DPM1 (dolichyl-phosphate mannosyltransferase subunit 1, catalytic)
- B3GAT2 (beta-1,3-glucuronyltransferase 2)
- HS6ST2 (heparan sulfate 6-O-sulfotransferase 2)
- LARGE2 (LARGE xylosyl- and glucuronyltransferase 2)
- B4GAT1 (beta-1,4-glucuronyltransferase 1)
- XYLT1 (xylosyltransferase 1)
- HS6ST1 (heparan sulfate 6-O-sulfotransferase 1)
- DSEL (dermatan sulfate epimerase like)
- YAF2 (YY1 associated factor 2)
- POFUT2 (protein O-fucosyltransferase 2)
- B3GAT1 (beta-1,3-glucuronyltransferase 1)
- TMTC4 (transmembrane O-mannosyltransferase targeting cadherins 4)
- CHST3 (carbohydrate sulfotransferase 3)

GO term: protein O-linked glycosylation
A glycoprotein biosynthetic process starting with the covalent linkage of carbohydrate or carbohydrate derivative unit via a glycosidic bond to the oxygen atom of a serine, threonine, hydroxylysine, hydroxyproline or tyrosine side chain in a protein, which can be further elongated with the sequential addition of sugar units resulting in the formation of a protein O-linked glycan.
Identifier: GO:0006493
Synonyms: protein amino acid O-linked glycosylation
Parent terms: is a glycoprotein biosynthetic process
Child terms with annotated genes: protein O-linked glycosylation via N-acetylgalactosamine (22); protein O-linked glycosylation via mannose (15); protein O-linked glycosylation via fucose (7); protein O-linked glycosylation via glucose (7); protein O-linked glycosylation via galactose (2); protein O-linked glycosylation via xylose (48)
